# RARB (retinoic acid receptor beta)

Organism: Homo sapiens
Source: ChEA3 tissue library, skin
Content: genes co-expressed with the factor in samples of this tissue

Co-expressed genes (299):
PAICSP3 BCHE RP11-32B5.5 PCDH7 GRAMD4P8 STK32A ARHGAP42 TOMM22P3 EIF4A1P3 CHL1 NDUFAF4P3 CCDC50 YY1P2 ZNF704 ST3GAL6 MED14P1 PTPRJ DPPA2P1 AKT3 LHFPL3 KAT2B ADGRB3 CDH19 ZNF106 ANKS1A
HINT2P1 IGSF11 CFH AC007279.2 TRIM9 AHCYL2 ALX1 FTCDNL1 AC097721.1 COL25A1 ADAM23 MPPED2 PDLIM1P4 CTB-78O21.1 PTAR1 DMD ZC3H12C ABCA10 KCTD10P1 HMCN1 RP4-593M8.1 F5 WFDC13 ROPN1B MITF
ATRNL1 RPSAP50 DOCK7 CHSY3 NRG3 CMTM5 ATP8A1 EDNRB TRPM1 GPM6B BP-21264C1.1 COL24A1 RP11-145O15.2 LYST ST3GAL5 LYPLAL1 KCTD20 RXRG GPD1L KCNT2 AC002984.2 ZBTB10 LONP2 CTBP2P8 MAGED2
FBXO7 SGCD CRTAC1 CBX3P7 CASD1 PAX3 RRAGD KCNA2 PTPRM AKAP19 KIDINS220 CNTN4 LGI4 HKDC1 SMG1P2 NLGN1 ANK2 HSPA12A WDFY1 FMN1 CTD-2319I12.3 POSTN RP11-386B1.1 AC006195.2 TFAMP2
RP11-263C24.3 GPR37 TRIM2 CASP12 TECTB ETV5 CLASP2 HPS5 VCAM1 DCT AC008280.1 RP11-206L10.17 SPAG9 CUBN CRYM CA8 BCL2 RP11-178D12.2 SEPTIN14P17 MLPH PSD3 RP11-10A7.1 RP11-712L6.8 TTC21B DMXL1
GPNMB RP11-361A21.3 RLBP1 CTD-2230M5.3 ITIH6 OSBPL9 MCOLN3 SGK3 ZNF24 RP11-367O10.1 LRRK2 ETNK1 CYP2U1 DISC1 TDRD3 NPHP3 OR10A2 MXI1 CH17-39B16.2 ABCA5 DYNC1I1 RP11-727A23.1 RP11-342L8.2 RP11-768G7.1 EXTL1
GNB4 RP1-62D2.4 GNG2 MYO5A HSPE1P11 TYR PYGO1 NKAIN3 FAM149A CNTN1 AC121251.1 PCDHB3 NDUFAF4P4 ANGPTL7 MFAP3L DNAJC13 SLC24A5 PRKCE GLCE ARHGAP31 CAPS2 CTXND1 SOWAHA ASAH1 CTD-2623N2.3
CPQ PLP1 OR7E128P NIN RPL39P29 PRKD3 CTD-2146O16.1 FGFR3P5 MLANA HNMT SLC6A15 SERPINA5 SORT1 SEMA3D MCAM MGAT5 LZTS1 CTC-250P20.2 ATP5F1AP1 RP11-96J19.1 HOXD4 HHATL RPS20P20 BACE2 GAS7
ST8SIA6 OR10A4 SDC2 PIR CFAP44 ROPN1 MTR SYNM RASSF3 FARP2 RP11-508N12.3 SNX25 SLC35G1 RP11-100E13.3 CTNNB1 PMP2 ZNF404 ARHGAP5 TAS2R15P RP11-12A20.4 MTURN RP11-12A20.13 RP11-157L3.10 ANKRD50 MYL7
HSD17B11 BMI1 GALNTL6 KANSL1L WLS S100B CCSER1 HECTD2 SPRED1 C2CD5 MEGF10 FGD4 DPY19L2 GNG7 TRAK2 NBAS STX7 HS2ST1 CEP170 BCAN FBXW11 RFK ABCA8 FRG2DP FRG2HP
MEF2C RPS6 SEC16B EBF4 CTD-2611O12.6 RP11-146F11.2 PCBP2P1 LPGAT1 EPHA5 UBL3 OR7E12P PPIL1P1 PPP1R9A BTBD3 SOCS6 SETDB2 TTYH2 RCAN1 FAM13B ACCSL PIK3CA ETV1 CBX3 RP11-438N5.4 DIP2C
CRYL1 SLC9A5 CXCL8 RPS3A RP11-46I1.2 RP11-795J1.2 CADPS2 GYG2 HPGD LIMD1 ACSS1 PRAME LIPT1P1 ITIH2 SLC23A2 IL17D TMEM229B PRKACB MON2 IRF4 ITGAV MAB21L2 STAG1 AC022819.1
